RNA splicing, via endonucleolytic cleavage and ligation
Bos taurus, Gene Ontology annotations

Splicing of RNA via recognition of the folded RNA structure that brings the 5' and 3' splice sites into proximity and cleavage of the RNA at both the 3' and 5' splice sites by an endonucleolytic mechanism, followed by ligation of the exons.

Identifier: GO:0000394
Parent terms: is a RNA splicing
Child terms with annotated genes: RNA exon ligation (1); tRNA splicing, via endonucleolytic cleavage and ligation (10); mRNA splicing, via endonucleolytic cleavage and ligation (2)
Aspect: biological process
Evidence codes: IEA electronic annotation

Genes annotated directly (1):
- TSLIG1 (tRNA splicing ligase complex subunit 1): involved in, IEA

Further genes annotated to more specific terms (10):
- CLP1 (cleavage factor polyribonucleotide kinase subunit 1)
- DDX1 (DEAD-box helicase 1)
- ERN1 (endoplasmic reticulum to nucleus signaling 1)
- PPARG (peroxisome proliferator activated receptor gamma)
- RTCB (RNA 2',3'-cyclic phosphate and 5'-OH ligase)
- RTRAF (RNA transcription, translation and transport factor)
- TRPT1 (tRNA phosphotransferase 1)
- TSEN15 (tRNA splicing endonuclease subunit 15)
- TSEN34 (tRNA splicing endonuclease subunit 34)
- TSLIG2 (tRNA splicing ligase complex subunit 2)
